GO term: asparagine synthase (glutamine-hydrolyzing) activity
Species: Danio rerio
Database: Gene Ontology annotations
Description: Catalysis of the reaction: ATP + L-aspartate + L-glutamine = AMP + diphosphate + L-asparagine + L-glutamate.
Identifier: GO:0004066
Parent terms: is a carbon-nitrogen ligase activity, with glutamine as amido-N-donor
Aspect: molecular function
Evidence codes: IBA biological aspect of ancestor; IEA electronic annotation

Genes annotated directly (1):
- asns (asparagine synthetase): enables, IEA; IBA
